Curated Gene Ontology annotations of one organism
Evidence codes: EXP inferred from experiment; IDA direct assay; IGI genetic interaction; IMP mutant phenotype; IPI physical interaction; ISS sequence or structural similarity

cell outer membrane (cellular component, GO:0009279)
- comP (Pilin-like competence factor ComP): located in, EXP PMID:10850981

cytoplasm (cellular component, GO:0005737)
- pilB (Type IV pilus assembly ATPase PilB): located in, ISS
- tfpB (Type IV pilus assembly ATPase TfpB): located in, ISS
- sdhE (FAD assembly factor SdhE): located in, ISS
- nadB (L-aspartate oxidase): located in, ISS

periplasmic space (cellular component, GO:0042597)
- comP: located in, EXP PMID:10850981

plasma membrane (cellular component, GO:0005886)
- pcaK (4-hydroxybenzoate transporter PcaK): located in, EXP PMID:24907408
- comP: located in, EXP PMID:10850981
- aceI (Short-chain diamines transporter): located in, ISS

2-oxoglutarate-dependent dioxygenase activity (molecular function, GO:0016706)
- atsK (Alkylsulfatase): enables, IDA

3-dehydroquinate dehydratase activity (molecular function, GO:0003855)
- quiB (Catabolic 3-dehydroquinate dehydratase): enables, IDA PMID:7592351; enables, ISS

4-carboxymuconolactone decarboxylase activity (molecular function, GO:0047575)
- pcaC (4-carboxymuconolactone decarboxylase): enables, ISS

4-hydroxybenzoate 3-monooxygenase (NADPH) activity (molecular function, GO:0106356)
- pobA (p-hydroxybenzoate hydroxylase): enables, ISS

FAD binding (molecular function, GO:0071949)
- hpxO (FAD-dependent urate hydroxylase): enables, IDA PMID:23760935

FAD-dependent urate hydroxylase activity (molecular function, GO:0102099)
- hpxO: enables, EXP PMID:23760935

FMN reductase (NADH) activity (molecular function, GO:0052874)
- tgnA (Flavin-dependent trigonelline monooxygenase, reductase component): enables, EXP PMID:29686076

L-aspartate oxidase activity (molecular function, GO:0008734)
- nadB: enables, ISS

NAD+ synthase (glutamine-hydrolyzing) activity (molecular function, GO:0003952)
- nadE (Glutamine-dependent NAD(+) synthetase): enables, EXP PMID:20926389

NADH binding (molecular function, GO:0070404)
- hpxO: enables, IDA PMID:23760935

NADPH binding (molecular function, GO:0070402)
- hpxO: enables, IDA PMID:23760935

alkane 1-monooxygenase activity (molecular function, GO:0018685)
- alkB (Alkane 1-monooxygenase): enables, ISS

catechol 1,2-dioxygenase activity (molecular function, GO:0018576)
- catA (Catechol 1,2-dioxygenase): enables, IDA PMID:10801478

cysteine-type peptidase activity (molecular function, GO:0008234)
- stiP (Cysteine protease StiP): enables, IDA PMID:24206355

ferric iron binding (molecular function, GO:0008199)
- catA: enables, IDA PMID:10801478

flavin reductase (NADH) activity (molecular function, GO:0036382)
- tgnA: enables, IDA PMID:29686076

glycerol kinase activity (molecular function, GO:0004370)
- glpK (Glycerol kinase): enables, ISS

glycosyltransferase activity (molecular function, GO:0016757)
- pglL2 (ComP-specific O-oligosaccharyltransferase): enables, IMP PMID:25727908
- pglL1 (General O-oligosaccharyltransferase): enables, IMP PMID:25727908

homoserine O-succinyltransferase activity (molecular function, GO:0008899)
- metXS (Homoserine O-succinyltransferase): enables, EXP PMID:28581482

hydrolase activity, acting on carbon-nitrogen (but not peptide) bonds (molecular function, GO:0016810)
- tgnD ((E)-2-((N-methylformamido)methylene)succinate hydrolase): enables, IDA PMID:29686076

nicotinamidase activity (molecular function, GO:0008936)
- pncA (Nicotinamidase): enables, EXP PMID:20926389

nicotinamide phosphoribosyltransferase activity (molecular function, GO:0047280)
- nadV (Nicotinamide phosphoribosyltransferase): enables, EXP PMID:20926389

nicotinamide-nucleotide adenylyltransferase activity (molecular function, GO:0000309)
- nadM (Nicotinamide/nicotinic acid mononucleotide adenylyltransferase): enables, EXP PMID:20926389

nicotinate phosphoribosyltransferase activity (molecular function, GO:0004516)
- pncB (Nicotinate phosphoribosyltransferase): enables, EXP PMID:20926389

nicotinate-nucleotide adenylyltransferase activity (molecular function, GO:0004515)
- nadM: enables, EXP PMID:20926389

oxidoreductase activity, acting on paired donors, with incorporation or reduction of molecular oxygen, NAD(P)H as one donor, and incorporation of one atom of oxygen (molecular function, GO:0016709)
- hpxO: enables, IDA PMID:23760935

oxidoreductase activity, acting on paired donors, with incorporation or reduction of molecular oxygen, reduced flavin or flavoprotein as one donor, and incorporation of one atom of oxygen (molecular function, GO:0016712)
- tgnB (Flavin-dependent trigonelline monooxygenase, oxygenase component): enables, IDA PMID:29686076

oxidoreductase activity, acting on the aldehyde or oxo group of donors, NAD or NADP as acceptor (molecular function, GO:0016620)
- tgnC ((Z)-2-((N-methylformamido)methylene)-5-hydroxybutyrolactone dehydrogenase): enables, IDA PMID:29686076

protein binding (molecular function, GO:0005515)
- pcaH (Protocatechuate 3,4-dioxygenase beta chain): enables, IPI with UniProtKB:P20371 PMID:10891075
- pcaG (Protocatechuate 3,4-dioxygenase alpha chain): enables, IPI with UniProtKB:P20372 PMID:10891075

succinate-semialdehyde dehydrogenase (NAD+) activity (molecular function, GO:0004777)
- tgnE (Succinate semialdehyde dehydrogenase): enables, IDA PMID:29686076

3,4-dihydroxybenzoate biosynthetic process (biological process, GO:0046279)
- quiB: involved in, IDA PMID:7592351

alkane catabolic process (biological process, GO:0043448)
- rubA (Rubredoxin): involved in, IMP PMID:10400587
- almA (Probable FAD-binding monooxygenase AlmA): involved in, IGI with UniProtKB:A5H9N6 PMID:17400787
- alkB: involved in, ISS
- rubB (Rubredoxin-NAD(+) reductase): involved in, IMP PMID:10400587

catechol-containing compound catabolic process (biological process, GO:0019614)
- catA: involved in, IDA PMID:10801478

cell morphogenesis (biological process, GO:0000902)
- stiP: involved in, IMP PMID:24206355

glycerol metabolic process (biological process, GO:0006071)
- glpK: involved in, ISS

glycoprotein biosynthetic process (biological process, GO:0009101)
- pglL2: involved in, IMP PMID:25727908
- pglL1: involved in, IMP PMID:25727908

protein autoprocessing (biological process, GO:0016540)
- stiP: involved in, IDA PMID:24206355

urate catabolic process (biological process, GO:0019628)
- hpxO: involved in, IMP PMID:23760935

Organism: Acinetobacter baylyi ADP1
